# regulation of ubiquinone biosynthetic process

Organism: Sus scrofa
Source: Gene Ontology annotations
Aspect: biological process
Evidence codes: IBA biological aspect of ancestor; IEA electronic annotation

Any process that modulates the frequency, rate or extent of ubiquinone biosynthesis. Ubiquinone biosynthesis consists of the chemical reactions and pathways resulting in the formation of ubiquinone, a lipid-soluble electron-transporting coenzyme.

Genes annotated directly (2):
- ADCK2 (aarF domain containing kinase 2): involved in, IEA
- PPTC7 (protein phosphatase targeting COQ7): involved in, IBA

Identifier: GO:0010795
Parent terms: is a regulation of ketone biosynthetic process
Regulates: regulates ubiquinone biosynthetic process
Child terms with annotated genes: positive regulation of ubiquinone biosynthetic process (1)
